SMURF1 (Homo sapiens): relations recorded in curated interaction databases

SMURF1 interacts with ABCB6 (BIND) [PMID 15761153]; ACAP2 (BioGRID) [PMID 23184937]; ACTB (BioGRID) [PMID 23184937, 34662580]; ACTN1 (BioGRID) [PMID 34662580]; ACTR1A (BioGRID) [PMID 23184937]; ACVR1 (BioGRID) [PMID 12857866, 31685442]; ACVR1B (BioGRID) [PMID 12857866, 16720724]; ADRM1 (BioGRID) [PMID 20804422]; AK2 (BioGRID) [PMID 34662580]; AKAP8 (BioGRID) [PMID 34662580]; AKAP8L (BioGRID) [PMID 34662580]; ALG3 (HPRD) [PMID 15761153]; ANAPC10 (HPRD) [PMID 16055720]; ANAPC5 (BIND/HPRD) [PMID 15761153]; ANKFY1 (BioGRID) [PMID 23184937]; ANKRD13A (BioGRID) [PMID 20804422]; ANKRD13D (BioGRID) [PMID 20804422]; ANKRD50 (BioGRID) [PMID 20804422]; ANKS4B (BioGRID) [PMID 20804422]; ANXA6 (BioGRID) [PMID 20804422]; AP2B1 (BIND/HPRD) [PMID 15761153]; APBB1 (HPRD) [PMID 16055720]; APBB2 (BIND/HPRD) [PMID 15761153]; APP (BioGRID) [PMID 21832049]; ARF4 (BioGRID) [PMID 34662580].
SMURF1 interacts with ARHGAP15 (BIND/HPRD) [PMID 15761153]; ARHGAP26 (BioGRID) [PMID 31004081]; ARHGAP31 (BIND/HPRD) [PMID 15761153]; ARHGAP32 (BioGRID) [PMID 23226367]; ARHGAP5 (BioGRID) [PMID 23184937]; ARHGEF1 (BIND) [PMID 15761153]; ARHGEF11 (BIND) [PMID 15761153]; ARHGEF7 (BIND) [PMID 15761153]; ARHGEF9 (BioGRID/HPRD) [PMID 18208356]; ARL14 (BIND/HPRD) [PMID 15761153]; ARL4D (BIND/HPRD) [PMID 15761153]; ASCC2 (BioGRID) [PMID 20804422]; ASH2L (BIND/HPRD) [PMID 15761153]; ATP5PO (BioGRID) [PMID 23184937]; ATXN3 (BioGRID) [PMID 20804422]; AVEN (BIND/HPRD) [PMID 15761153]; AXIN1 (BioGRID) [PMID 23959799, 24700460]; BCLAF1 (BioGRID) [PMID 23184937]; BMP7 (BioGRID) [PMID 30663414]; BMPR1A (BioGRID) [PMID 12857866]; BMPR1B (BioGRID) [PMID 12857866]; BMPR2 (BioGRID) [PMID 31578224]; BOP1 (BioGRID) [PMID 34662580]; BTK (BioGRID) [PMID 20804422]; BTRC (BioGRID) [PMID 21572392, 28063214].
SMURF1 interacts with BYSL (BioGRID) [PMID 23184937]; C9orf78 (BioGRID) [PMID 20804422]; CALCOCO1 (BioGRID) [PMID 20804422]; CAPZA1 (BioGRID) [PMID 23184937, 34662580]; CCAR1 (BioGRID) [PMID 23184937]; CCDC69 (BioGRID) [PMID 20804422]; CCDC88A (BioGRID) [PMID 23184937]; CCDC88C (BioGRID) [PMID 23184937]; CCM2 (BioGRID) [PMID 19318350, 31623230]; CCT2 (BioGRID) [PMID 23184937]; CCT4 (BioGRID) [PMID 23184937]; CCT6A (BioGRID) [PMID 23184937]; CCT7 (BioGRID) [PMID 23184937]; CCT8 (BioGRID) [PMID 23184937]; CDC40 (BIND/HPRD) [PMID 15761153]; CDK14 (BIND/HPRD) [PMID 15761153]; CDKL1 (BIND/HPRD) [PMID 15761153]; CENPV (BioGRID) [PMID 15761153]; CEP164 (HPRD) [PMID 16055720]; CFL1 (BioGRID) [PMID 23184937]; CHCHD3 (BioGRID) [PMID 34662580]; CHEK1 (IntAct) [PMID 25249323]; CIRBP (BioGRID) [PMID 23184937]; CLASP2 (BioGRID) [PMID 23184937]; CLNS1A (BioGRID) [PMID 23184937].
SMURF1 interacts with CLTC (BioGRID) [PMID 23184937]; CMBL (BioGRID) [PMID 23184937]; COPB2 (BioGRID) [PMID 34662580]; COPRS (BioGRID) [PMID 23184937]; CPSF6 (BioGRID) [PMID 23184937, 34662580]; CS (BioGRID) [PMID 34662580]; CSNK1D (BioGRID) [PMID 20804422]; CSNK2A2 (BIND/BioGRID/HPRD) [PMID 15761153, 20804422]; CTNNB1 (BioGRID) [PMID 26015066]; CTNND1 (BioGRID) [PMID 32010791]; CTTN (BioGRID) [PMID 20804422]; CUEDC1 (BioGRID) [PMID 20804422]; CUL5 (BIND/HPRD) [PMID 15761153]; CXXC1 (BIND/HPRD) [PMID 15761153]; DAP3 (BioGRID) [PMID 34662580]; DCAF6 (BioGRID) [PMID 36688959]; DCTN1 (IntAct/BioGRID) [PMID 23184937, 32814053]; DCTN2 (BioGRID) [PMID 23184937]; DDX18 (BioGRID) [PMID 34662580]; DDX21 (BioGRID) [PMID 23184937]; DDX27 (BioGRID) [PMID 34662580]; DDX31 (BioGRID) [PMID 34662580]; DDX39A (BioGRID) [PMID 34662580]; DDX5 (BioGRID) [PMID 23184937]; DDX54 (BioGRID) [PMID 20804422].
SMURF1 interacts with DHX9 (BioGRID) [PMID 23184937]; DKC1 (BioGRID) [PMID 34662580]; DNAJA1 (BioGRID) [PMID 34662580]; DNAJC10 (BioGRID) [PMID 34662580]; DNAJC7 (BIND/HPRD) [PMID 15761153]; DSP (BioGRID) [PMID 34662580]; DUSP12 (HPRD) [PMID 15761153]; DUSP13A (HPRD) [PMID 15761153]; DUSP13B (BIND/HPRD) [PMID 15761153]; DVL2 (IntAct/HPRD) [PMID 19379695]; E2F7 (BioGRID) [PMID 23184937]; EBNA1BP2 (BioGRID) [PMID 34662580]; ECSIT (BIND/IntAct/BioGRID/HPRD) [PMID 15761153, 25241761]; EEF1A1 (BioGRID) [PMID 23184937]; EEF1B2 (BioGRID) [PMID 23184937]; EEF1D (BioGRID) [PMID 23184937]; EEF1G (BioGRID) [PMID 23184937]; EEF2 (BioGRID) [PMID 23184937]; EFNB1 (BioGRID) [PMID 23475958]; EGFR (BioGRID) [PMID 33762435]; EIF3A (BioGRID) [PMID 23184937]; EIF3B (BioGRID) [PMID 23184937]; EIF3E (BioGRID) [PMID 23184937, 34662580]; EIF3H (BioGRID) [PMID 23184937]; EIF4B (BioGRID) [PMID 23184937].
SMURF1 interacts with EIF5A (BioGRID) [PMID 34662580]; ELOF1 (BioGRID) [PMID 20804422]; ELP3 (BIND) [PMID 15761153]; EMG1 (BioGRID) [PMID 34662580]; EML1 (BioGRID) [PMID 34662580]; ENTR1 (BioGRID) [PMID 20804422]; EPB41L3 (BioGRID) [PMID 23184937]; EPHA1 (BioGRID) [PMID 20804422]; EPN1 (BioGRID) [PMID 20804422]; EPN3 (IntAct/BioGRID) [PMID 26186194, 28514442, 33961781]; ERC1 (BioGRID) [PMID 34662580]; ESR1 (BioGRID) [PMID 20207742, 29433542]; ETV6 (BIND/HPRD) [PMID 15761153]; EXOSC10 (BioGRID) [PMID 34662580]; EXOSC4 (BioGRID) [PMID 34662580]; EXOSC9 (BioGRID) [PMID 34662580]; FAF2 (BioGRID) [PMID 20804422]; FASN (BioGRID) [PMID 23184937]; FBXL15 (IntAct/BioGRID) [PMID 21572392]; FBXL2 (BioGRID) [PMID 33450386]; FBXL5 (BioGRID) [PMID 21572392]; FBXO21 (BioGRID) [PMID 21572392]; FBXO24 (BIND) [PMID 15761153]; FBXO3 (BIND/BioGRID) [PMID 15761153, 25721664]; FBXO30 (BIND) [PMID 15761153].
SMURF1 interacts with FBXO42 (BioGRID) [PMID 21572392]; FBXO44 (BIND) [PMID 15761153]; FCHO1 (BIND/HPRD) [PMID 15761153]; FERMT2 (BioGRID) [PMID 28408404, 31578224]; FES (BioGRID) [PMID 20804422]; FGF12 (BioGRID) [PMID 20804422]; FGR (BioGRID) [PMID 20804422]; FHL1 (BioGRID) [PMID 23184937]; FKBP3 (BioGRID) [PMID 20804422]; FLNA (BioGRID) [PMID 23184937]; FMN2 (BioGRID) [PMID 29659741]; FRRS1L (BIND) [PMID 15761153]; FSCN1 (BioGRID) [PMID 27879315]; FTSJ3 (BioGRID) [PMID 34662580]; FXR1 (BioGRID) [PMID 34662580]; FZR1 (BioGRID) [PMID 22152476, 22949615]; GAR1 (BIND) [PMID 15761153]; GAS7 (HPRD) [PMID 16055720]; GDI2 (BioGRID) [PMID 23184937]; GNB1 (BioGRID) [PMID 34662580]; GNG11 (BIND/IntAct/BioGRID/HPRD) [PMID 15761153, 25241761]; GNL2 (BioGRID) [PMID 34662580]; GOLGA3 (BioGRID) [PMID 23184937]; GPR75 (HPRD) [PMID 15761153]; GRIP1 (BIND) [PMID 15761153].
SMURF1 interacts with GRIPAP1 (HPRD) [PMID 15761153]; GRK3 (BioGRID) [PMID 20804422]; GRN (IntAct) [PMID 32814053]; GTF2B (BioGRID) [PMID 23184937]; GYS1 (BioGRID) [PMID 34662580]; H1-2 (BioGRID) [PMID 23184937]; H2BC21 (BioGRID) [PMID 23184937]; H3-3A (BioGRID) [PMID 34662580]; H3-3B (BioGRID) [PMID 34662580]; HDGFL3 (BIND/HPRD) [PMID 15761153]; HERC5 (BioGRID) [PMID 35671810]; HIP1 (BioGRID) [PMID 20804422]; HNRNPA0 (BioGRID) [PMID 23184937]; HNRNPA1 (BioGRID) [PMID 23184937]; HNRNPA2B1 (BioGRID) [PMID 23184937]; HNRNPA3 (BioGRID) [PMID 23184937]; HNRNPAB (BioGRID) [PMID 23184937]; HNRNPD (BioGRID) [PMID 23184937]; HNRNPF (BioGRID) [PMID 23184937, 34662580]; HNRNPH1 (BioGRID) [PMID 23184937]; HNRNPH2 (BioGRID) [PMID 23184937]; HNRNPK (BioGRID) [PMID 23184937]; HNRNPL (BioGRID) [PMID 28611215]; HNRNPU (BioGRID) [PMID 23184937]; HNRNPUL1 (BioGRID) [PMID 34662580].
SMURF1 interacts with HOMER2 (BioGRID) [PMID 20804422]; HP1BP3 (BioGRID) [PMID 34662580]; HSPA1A (BioGRID) [PMID 23184937]; HSPA1B (BioGRID) [PMID 23184937]; HSPA5 (BioGRID) [PMID 23184937]; HSPA7 (BioGRID) [PMID 23184937]; HSPA8 (BioGRID) [PMID 23184937]; HSPA9 (BioGRID) [PMID 23184937]; HSPD1 (BioGRID) [PMID 23184937]; HTT (IntAct) [PMID 32814053]; IL18BP (HPRD) [PMID 15820682]; ILRUN (BioGRID) [PMID 20804422]; IMPACT (BioGRID) [PMID 20804422]; ING1 (IntAct/BioGRID) [PMID 20621832]; ING2 (BIND/IntAct/BioGRID/HPRD) [PMID 15761153, 20621832]; INPP5B (BIND/HPRD) [PMID 15761153]; IQGAP1 (BioGRID) [PMID 28469997]; IRAK2 (BIND/HPRD) [PMID 15761153]; ITCH (HPRD) [PMID 16055720]; ITGB1BP1 (BioGRID) [PMID 28049720]; ITK (BioGRID) [PMID 20804422]; IVNS1ABP (BioGRID) [PMID 23184937]; JAK1 (BioGRID) [PMID 23184937]; JUNB (BioGRID) [PMID 20200942]; JUP (BioGRID) [PMID 34662580].
SMURF1 interacts with KCTD5 (BioGRID) [PMID 23184937]; KIAA1671 (BioGRID) [PMID 34662580]; KIF11 (BioGRID) [PMID 23184937]; KLF2 (IntAct/BioGRID) [PMID 21382345]; KPNB1 (BioGRID) [PMID 23184937, 34662580]; KRR1 (BioGRID) [PMID 34662580]; KRT36 (BioGRID) [PMID 20804422]; LATS1 (BioGRID) [PMID 24107629]; LCK (BioGRID) [PMID 20804422]; LCP1 (BioGRID) [PMID 34662580]; LDHB (BioGRID) [PMID 23184937]; LDLRAD4 (IntAct/BioGRID) [PMID 26186194, 28514442, 33961781]; LGI3 (BioGRID) [PMID 15761153]; LHX9 (BIND/HPRD) [PMID 15761153]; LIMS1 (BIND/BioGRID/HPRD) [PMID 15761153, 31578224]; LMNA (BioGRID) [PMID 20804422]; LONRF3 (BIND/HPRD) [PMID 15761153]; LRPPRC (BioGRID) [PMID 23184937]; LTBP1 (BioGRID) [PMID 23184937]; MACROH2A1 (BioGRID) [PMID 34662580]; MAGI2 (BIND) [PMID 15761153]; MAP1B (BioGRID) [PMID 23184937]; MAP2K3 (BIND) [PMID 15761153]; MAP3K10 (BioGRID) [PMID 20804422]; MAP3K2 (BioGRID) [PMID 19318350, 20804422].
SMURF1 interacts with MAP3K3 (BioGRID) [PMID 19318350]; MAP3K7 (BIND) [PMID 15761153]; MAP3K9 (BioGRID) [PMID 20804422]; MAP4K5 (BioGRID) [PMID 20804422]; MARK2 (BioGRID) [PMID 20804422]; MARS1 (BioGRID) [PMID 34662580]; MAT2A (BioGRID) [PMID 23184937]; MATK (BioGRID) [PMID 20804422]; MAVS (BioGRID) [PMID 23087404, 35820905]; MCM7 (BioGRID) [PMID 34662580]; MDM2 (BioGRID) [PMID 20484049, 35672379]; MED14 (BIND) [PMID 15761153]; MINDY3 (BioGRID) [PMID 20804422]; MKI67 (BioGRID) [PMID 34662580]; MRPS22 (BioGRID) [PMID 23184937, 34662580]; MRPS23 (BioGRID) [PMID 23184937, 34662580]; MRPS27 (BioGRID) [PMID 23184937]; MRPS5 (BioGRID) [PMID 34662580]; MRPS6 (BioGRID) [PMID 34662580]; MRPS7 (BioGRID) [PMID 34662580]; MSN (BioGRID) [PMID 20804422]; MTG2 (BIND) [PMID 15761153]; MYD88 (BioGRID) [PMID 21897371]; MYO1D (BioGRID) [PMID 34662580]; MYO1E (BioGRID) [PMID 34662580].
SMURF1 interacts with NAA16 (BIND/HPRD) [PMID 15761153]; NAA20 (BIND/BioGRID) [PMID 15761153]; NCBP1 (BioGRID) [PMID 34662580]; NCL (BioGRID) [PMID 23184937]; NDFIP1 (BioGRID) [PMID 23087404]; NDFIP2 (HPRD) [PMID 15252135]; NEDD4 (BioGRID/HPRD) [PMID 16055720, 33961781]; NEDD8 (BioGRID) [PMID 28169289]; NEFM (BioGRID) [PMID 34662580]; NEK2 (BioGRID) [PMID 20804422]; NFIC (BioGRID) [PMID 22195013]; NIFK (BioGRID) [PMID 34662580]; NKRF (BioGRID) [PMID 34662580]; NOL6 (BioGRID) [PMID 34662580]; NPLOC4 (BioGRID) [PMID 30335548]; NR2E1 (BioGRID) [PMID 27048878]; NUDT21 (BioGRID) [PMID 23184937]; NUDT5 (BioGRID) [PMID 23184937, 34662580]; NUMA1 (BioGRID) [PMID 23184937]; OCLN (BIND/HPRD) [PMID 15761153]; ODF2 (BioGRID) [PMID 20804422]; OGT (BioGRID) [PMID 23184937]; OSBPL3 (BIND) [PMID 15761153]; OSBPL8 (BioGRID) [PMID 34662580]; OTUD1 (BioGRID) [PMID 29734366].
SMURF1 interacts with OTUD6B (BioGRID) [PMID 20804422]; OXSR1 (BIND/HPRD) [PMID 15761153]; P4HA1 (BioGRID) [PMID 34662580]; PABPC1L2A (BioGRID) [PMID 34662580]; PABPC1L2B (BioGRID) [PMID 34662580]; PADI4 (BioGRID) [PMID 20804422]; PAK1 (BIND/HPRD) [PMID 15761153]; PAK1IP1 (BIND/HPRD) [PMID 15761153]; PAQR3 (BioGRID) [PMID 35710596]; PARD3B (BIND) [PMID 15761153]; PARD6A (BioGRID) [PMID 15761148, 21262463]; PCBP1 (BioGRID) [PMID 28963376]; PDGFRA (BioGRID) [PMID 20804422]; PDIA6 (BioGRID) [PMID 23184937]; PDLIM7 (BioGRID) [PMID 16611643, 17510966]; PFKFB2 (BioGRID) [PMID 34662580]; PGAM5 (BioGRID) [PMID 34662580]; PHF6 (BioGRID) [PMID 34662580]; PICALM (BioGRID) [PMID 20804422]; PIN1 (HPRD) [PMID 16055720]; PIP5K1A (BioGRID) [PMID 28581524]; PIP5K1B (BioGRID) [PMID 28581524]; PIP5K1C (BioGRID) [PMID 28581524]; PKHD1 (BioGRID) [PMID 28798345]; PLEKHA5 (HPRD) [PMID 16055720].
SMURF1 interacts with PLEKHO1 (BIND/IntAct/BioGRID/HPRD) [PMID 15761153, 18641638, 20484049, 20580715, 21382345, 22152476 and 1 more]; PLIN2 (BioGRID) [PMID 31701069]; POLR2A (BioGRID) [PMID 17996703]; POLR2B (BioGRID) [PMID 34662580]; POLR2C (BioGRID) [PMID 34662580]; POTEE (BioGRID) [PMID 34662580]; PPAT (BioGRID) [PMID 23184937, 34662580]; PPM1A (BioGRID) [PMID 23184937]; PPP1CB (BIND/BioGRID) [PMID 15761153]; PPP2CA (BioGRID) [PMID 23184937]; PPP2R1A (BioGRID) [PMID 23184937]; PPP2R2A (BioGRID) [PMID 23184937]; PPP2R2B (BIND) [PMID 15761153]; PPP2R2D (BIND) [PMID 15761153]; PQBP1 (HPRD) [PMID 16055720]; PRKAR1A (BioGRID) [PMID 23184937]; PRKCA (BioGRID) [PMID 20804422]; PRKCG (BioGRID) [PMID 20804422]; PRKCI (BioGRID) [PMID 20804422]; PRKN (IntAct/BioGRID) [PMID 32814053, 35256949]; PRM2 (BioGRID) [PMID 34662580]; PRMT1 (BioGRID) [PMID 23184937]; PRMT5 (BioGRID) [PMID 23184937]; PRPF31 (BioGRID) [PMID 23184937]; PRPF40A (HPRD) [PMID 16055720].
SMURF1 interacts with PRPS1 (BioGRID) [PMID 23184937]; PRR16 (BioGRID) [PMID 20804422]; PSMA4 (BioGRID) [PMID 23184937]; PSMA5 (BioGRID) [PMID 34662580]; PSMC3 (BioGRID) [PMID 34662580]; PSMC4 (BioGRID) [PMID 23184937]; PSMC5 (IntAct/BioGRID) [PMID 23032291]; PSMD2 (BioGRID) [PMID 23184937, 34662580]; PSMD4 (BioGRID) [PMID 20804422]; PSME3 (IntAct/BioGRID) [PMID 20580715]; PTCD3 (BioGRID) [PMID 34662580]; PTCH1 (BioGRID) [PMID 25092867]; PTEN (BioGRID) [PMID 32737433]; PTGES3 (BioGRID) [PMID 34662580]; PTS (BioGRID) [PMID 23184937]; PTTG1 (BioGRID) [PMID 28658604]; PUM3 (BioGRID) [PMID 34662580]; PWP1 (BIND/HPRD) [PMID 15761153]; PWP2 (BioGRID) [PMID 34662580]; RAB10 (BioGRID) [PMID 34662580]; RABEP1 (BioGRID) [PMID 20804422]; RACK1 (BioGRID) [PMID 34662580]; RAD23A (BioGRID) [PMID 20804422]; RALGPS2 (BIND) [PMID 15761153]; RALY (BioGRID) [PMID 34662580].
SMURF1 interacts with RAPSN (BIND) [PMID 15761153]; RASD2 (BIND/HPRD) [PMID 15761153]; RASSF1 (BioGRID) [PMID 26825171]; RBCK1 (BioGRID) [PMID 20804422]; RBM10 (BioGRID) [PMID 23184937]; RBM17 (BioGRID) [PMID 23184937]; RBM34 (BioGRID) [PMID 34662580]; RHOA (IntAct/BioGRID/HPRD) [PMID 15710384, 16472676, 16622418, 21708152, 26825171, 28169289 and 3 more]; RHOB (IntAct/BioGRID) [PMID 25249323, 30587574]; RHOBTB1 (BIND) [PMID 15761153]; RHPN2 (BIND/HPRD) [PMID 15761153]; RIOK1 (BioGRID) [PMID 23184937]; RIOK3 (BioGRID) [PMID 20804422]; RIPK2 (BIND/HPRD) [PMID 15761153]; RIT1 (BIND) [PMID 15761153]; RLIM (BIND) [PMID 15761153]; RNF11 (BIND/IntAct/BioGRID) [PMID 15231748, 28292929, 32814053]; RNF114 (BioGRID) [PMID 20804422]; RNF138 (BIND) [PMID 15761153]; RNF14 (BIND) [PMID 15761153]; RNF141 (BIND/HPRD) [PMID 15761153]; ROCK1 (BioGRID) [PMID 23184937]; RPF2 (BioGRID) [PMID 34662580]; RPL13A (BioGRID) [PMID 34662580]; RPL17 (BioGRID) [PMID 23184937].
SMURF1 interacts with RPL22 (BioGRID) [PMID 23184937]; RPL23 (BioGRID) [PMID 23184937]; RPL24 (BioGRID) [PMID 23184937]; RPL31 (BioGRID) [PMID 23184937]; RPL35 (BioGRID) [PMID 34662580]; RPL38 (BioGRID) [PMID 34662580]; RPL39 (BioGRID) [PMID 34662580]; RPN2 (BioGRID) [PMID 34662580]; RPS10 (BioGRID) [PMID 23184937]; RPS11 (BioGRID) [PMID 23184937]; RPS12 (BioGRID) [PMID 23184937]; RPS13 (BioGRID) [PMID 23184937]; RPS14 (BioGRID) [PMID 23184937]; RPS15 (BioGRID) [PMID 23184937]; RPS15A (BioGRID) [PMID 23184937]; RPS16 (BioGRID) [PMID 23184937]; RPS17 (BioGRID) [PMID 23184937]; RPS18 (BioGRID) [PMID 23184937]; RPS19 (BioGRID) [PMID 23184937]; RPS20 (BioGRID) [PMID 23184937]; RPS24 (BioGRID) [PMID 23184937]; RPS25 (BioGRID) [PMID 23184937]; RPS27A (BIND/BioGRID/HPRD) [PMID 15761153]; RPS3 (BioGRID) [PMID 23184937]; RPS3A (BioGRID) [PMID 23184937].
SMURF1 interacts with RPS4X (BioGRID) [PMID 23184937]; RPS5 (BioGRID) [PMID 23184937]; RPS6 (BioGRID) [PMID 23184937]; RPS8 (BioGRID) [PMID 23184937]; RPS9 (BioGRID) [PMID 23184937]; RRP1 (BioGRID) [PMID 34662580]; RRP15 (BioGRID) [PMID 34662580]; RRP9 (BIND/BioGRID/HPRD) [PMID 15761153, 34662580]; RTKN (BIND/HPRD) [PMID 15761153]; RUNX2 (IntAct/BioGRID) [PMID 16299379, 17215250]; RUNX3 (BioGRID/HPRD) [PMID 15138260]; SASH3 (BIND/HPRD) [PMID 15761153]; SCYL1 (BioGRID) [PMID 20804422]; SENP8 (BioGRID) [PMID 24821572]; SETD7 (BioGRID) [PMID 27292644]; SF3A1 (BIND/BioGRID/HPRD) [PMID 15761153, 23184937]; SF3B1 (BioGRID) [PMID 23184937]; SF3B2 (BioGRID) [PMID 23184937]; SIRT1 (BioGRID) [PMID 32361710]; SKIC8 (BIND/HPRD) [PMID 15761153]; SLAIN2 (BioGRID) [PMID 20804422]; SLC25A3 (BioGRID) [PMID 23184937]; SLC25A5 (BioGRID) [PMID 23184937]; SLC3A2 (BioGRID) [PMID 34662580]; SLC44A5 (BioGRID) [PMID 15761153].
SMURF1 interacts with SMAD1 (BIND/IntAct/BioGRID/HPRD) [PMID 14701756, 15221015, 15231748, 15761153, 15820682, 16611643 and 12 more]; SMAD2 (BIND/IntAct/BioGRID) [PMID 15221015, 15231748, 20207742]; SMAD3 (BIND/IntAct/BioGRID/HPRD) [PMID 15221015, 15231748, 15761153, 28839186, 35126820]; SMAD4 (BioGRID) [PMID 15817471, 23973329]; SMAD5 (BIND/IntAct/BioGRID) [PMID 11278251, 12857866, 15221015, 15231748, 16516194, 17676934 and 4 more]; SMAD6 (BIND/BioGRID/HPRD) [PMID 11278251, 15221015, 15761153, 17676934, 21897371, 28847510 and 1 more]; SMAD7 (BIND/IntAct/DIP/BioGRID/HPRD) [PMID 11278251, 12151385, 12519765, 14722617, 15221015, 15761153 and 10 more]; SMURF2 (IntAct/BioGRID) [PMID 18927080, 21897371, 27086113, 28514442, 33961781]; SNCA (IntAct) [PMID 32814053]; SND1 (BioGRID) [PMID 34662580]; SNRNP70 (BioGRID) [PMID 34662580]; SNRPA (BioGRID) [PMID 23184937]; SNRPA1 (BioGRID) [PMID 23184937]; SNRPB (BioGRID) [PMID 23184937]; SNRPD1 (BioGRID) [PMID 23184937]; SNRPD2 (BioGRID) [PMID 23184937]; SNRPD3 (BioGRID) [PMID 23184937]; SNU13 (BioGRID) [PMID 34662580]; SPART (IntAct/BioGRID) [PMID 19307600, 20804422, 28514442, 33961781, 34662580]; SPIN1 (BioGRID) [PMID 23184937]; SPRED1 (IntAct) [PMID 32814053]; SPTAN1 (BioGRID) [PMID 23184937]; SPTBN1 (BioGRID) [PMID 23184937]; SQSTM1 (BIND/BioGRID/HPRD) [PMID 15761153, 35022748]; SREBF1 (BioGRID) [PMID 32301540].
SMURF1 interacts with SRP9 (BioGRID) [PMID 34662580]; SRPK1 (BioGRID) [PMID 34662580]; SRRM1 (BioGRID) [PMID 34662580]; SRSF1 (BioGRID) [PMID 23184937]; SRSF4 (BIND/HPRD) [PMID 15761153]; SRSF5 (BIND/HPRD) [PMID 15761153]; SSB (BioGRID) [PMID 23184937]; SSR4 (BioGRID) [PMID 34662580]; SSRP1 (BioGRID) [PMID 34662580]; ST13 (BIND) [PMID 15820682]; STAT1 (BIND/BioGRID) [PMID 15761153, 22474288]; STK31 (BioGRID) [PMID 20804422]; STK35 (BIND/HPRD) [PMID 15761153]; STK38 (BioGRID) [PMID 23184937, 29549164]; STK38L (BioGRID) [PMID 23184937, 30504095]; STRAP (BIND/HPRD) [PMID 15761153]; STUB1 (BIND/HPRD) [PMID 15761153]; SUB1 (BioGRID) [PMID 23184937]; SYNCRIP (BioGRID) [PMID 23184937]; TAB1 (BioGRID) [PMID 20804422]; TAOK3 (BioGRID) [PMID 20804422]; TAPT1 (BioGRID) [PMID 36370851]; TARDBP (IntAct) [PMID 32814053]; TBK1 (BioGRID) [PMID 20804422]; TBL2 (BIND) [PMID 15761153].
SMURF1 interacts with TCOF1 (BioGRID) [PMID 34662580]; TCP1 (BioGRID) [PMID 23184937]; TGFBR1 (BioGRID/HPRD) [PMID 11278251, 12857866, 14657019]; TGFBR2 (BioGRID/HPRD) [PMID 11278251, 27048878]; THRAP3 (BioGRID) [PMID 23184937]; TIMM50 (BioGRID) [PMID 23184937]; TLN1 (BioGRID) [PMID 19363486]; TMPO (BioGRID) [PMID 23184937]; TNIK (BioGRID) [PMID 20804422]; TNIP2 (BioGRID) [PMID 20804422]; TNK2 (BioGRID) [PMID 19144635]; TNNT1 (BIND/HPRD) [PMID 15761153]; TOM1 (BioGRID) [PMID 20804422]; TOM1L2 (BioGRID) [PMID 20804422]; TOMM34 (HPRD) [PMID 15761153]; TOP1MT (BioGRID) [PMID 34662580]; TOP2A (BioGRID) [PMID 34662580]; TP53 (BioGRID) [PMID 20484049, 34662580]; TPM4 (BioGRID) [PMID 20804422, 34662580]; TRAF4 (IntAct/BioGRID) [PMID 19937093, 23973329]; TRAP1 (BioGRID) [PMID 34662580]; TRIB2 (IntAct/BioGRID) [PMID 24089522, 25311538]; TRIB3 (BioGRID) [PMID 17576816]; TRIM11 (BioGRID) [PMID 34767673]; TRIM28 (BioGRID) [PMID 23184937].
SMURF1 interacts with TRIM35 (BIND) [PMID 15761153]; TRIM37 (BioGRID) [PMID 32916597]; TRIM67 (BioGRID) [PMID 36215168]; TRIP10 (BioGRID) [PMID 20804422]; TTC17 (BIND/HPRD) [PMID 15761153]; TUBA1A (BioGRID) [PMID 23184937]; TUBB (BioGRID) [PMID 23184937]; TUBB4B (BioGRID) [PMID 23184937, 34662580]; TUFM (BioGRID) [PMID 23184937]; U2AF1 (BioGRID) [PMID 23184937]; UBA1 (IntAct) [PMID 25260751]; UBA52 (BIND/BioGRID/HPRD) [PMID 15761153]; UBAC1 (BioGRID) [PMID 20804422]; UBB (BIND/BioGRID/HPRD) [PMID 15761153]; UBC (BioGRID/HPRD) [PMID 15761153, 23184937, 25723849, 28881580, 31628949]; UBE2D1 (BioGRID) [PMID 20804422, 25723849]; UBE2D2 (BioGRID) [PMID 20804422, 25723849, 29643511]; UBE2D3 (BioGRID) [PMID 18641638, 20484049, 20621832, 20804422, 23959799, 24089522 and 7 more]; UBE2G1 (BioGRID) [PMID 20804422]; UBE2K (BioGRID) [PMID 20804422]; UBE2L3 (BioGRID) [PMID 17996703, 20804422, 24821572, 24828823, 25723849, 26949039 and 5 more]; UBE2M (BioGRID) [PMID 24821572, 28169289]; UBE2N (IntAct) [PMID 25260751]; UBE2V1 (IntAct/BioGRID) [PMID 20804422, 25260751]; UBQLN1 (BioGRID) [PMID 20804422].
SMURF1 interacts with UBQLN2 (BioGRID) [PMID 20804422]; UBTF (BIND/HPRD) [PMID 15761153]; UBXN1 (BIND) [PMID 15761153]; UBXN6 (BioGRID) [PMID 20804422]; UBXN7 (BioGRID) [PMID 20804422]; UHMK1 (BIND) [PMID 15761153]; ULK4 (BIND) [PMID 15761153]; USP15 (BioGRID) [PMID 23184937]; USP45 (BIND/HPRD) [PMID 15761153]; USP5 (BioGRID) [PMID 20804422, 27133717, 32683298]; USP9X (BioGRID) [PMID 23184937]; UTP15 (BioGRID) [PMID 34662580]; UVRAG (BioGRID) [PMID 30686098]; VAMP1 (BIND) [PMID 15761153]; VCP (BioGRID) [PMID 23184937, 30335548]; VDAC2 (BioGRID) [PMID 34662580]; VHL (BioGRID) [PMID 27517496, 32328410]; VIM (BioGRID) [PMID 23184937]; VIRMA (BioGRID) [PMID 34662580]; VTN (BioGRID) [PMID 34662580]; WBP4 (HPRD) [PMID 16055720]; WDR36 (BioGRID) [PMID 34662580]; WDR6 (BioGRID) [PMID 34662580]; WDR77 (BioGRID) [PMID 23184937]; WEE1 (BIND/BioGRID/HPRD) [PMID 15761153, 28294307].
SMURF1 interacts with WFS1 (IntAct/BioGRID) [PMID 21454619, 32814053]; WWOX (HPRD) [PMID 16055720]; XPO1 (BioGRID/HPRD) [PMID 12519765]; XRCC5 (BioGRID) [PMID 23184937]; XRCC6 (BioGRID) [PMID 23184937]; YBX1 (BioGRID) [PMID 23184937]; YWHAQ (BioGRID) [PMID 23444366]; YY1AP1 (BioGRID) [PMID 23184937]; ZBTB8A (BIND) [PMID 15761153]; ZBTB8B (HPRD) [PMID 15761153]; ZFAND5 (BioGRID) [PMID 20804422]; ZNF326 (BioGRID) [PMID 34662580]; ZRANB2 (BioGRID) [PMID 23184937].
SMURF1 is in a complex with SMAD7 (CORUM) [PMID 11278251]; TGFBR1 (CORUM) [PMID 11278251]; TGFBR2 (CORUM) [PMID 11278251].